neuronal ceroid lipofuscinosis 7
Drosophila melanogaster, Alliance of Genome Resources disease annotations

A neuronal ceroid lipofuscinosis that is characterized by late-infantile onset of symptoms (seizures or motor impairment followed by mental regression, myoclonus, speech impairment, loss of vision, and personality disorders) and has material basis in homozygous or compound heterozygous mutation in the MFSD8 gene on chromosome 4q28.

Identifier: DOID:0110722
Synonyms: CLN7
Parent terms: is a autosomal recessive disease; is a neuronal ceroid lipofuscinosis
Evidence codes: IEA electronic annotation

Associated genes (2):
- Cln7 (Cln7): implicated, CEA (P{?GawB}Cln7<84D>) PMID:31666534; CEA (P{TRiP.HMC03819}unspecified) PMID:31666534; CEC (sax<4>|P{?GawB}Cln7<84D>) PMID:31666534; 1 more | implicated via orthology, IEA based on MFSD8 (Hsa), Mfsd8 (Mmu)
- sax (saxophone): implicated, CEC (sax<4>|P{?GawB}Cln7<84D>) PMID:31666534; CEC (sax<5>|P{?GawB}Cln7<84D>) PMID:31666534
